HSFA1E binding targets
Arabidopsis thaliana, Plant Cistrome DAP-seq (O'Malley et al. 2016)

Family: HSF
Product: heat shock transcription factor A1E
GEO sample: GSM1925349
Assay: DAP-seq on native, methylated leaf genomic DNA
Peaks: 673
Target rule: peak summit from 1,000 bp upstream to 200 bp downstream of the gene start

Genes with a peak near their start (181):
ACT7, ALMT12, AT-HSFA7B, AT-HSFB2B, AT1G02952, AT1G04645, AT1G07400, AT1G10330, AT1G14200, AT1G14205, AT1G20430, AT1G22110, AT1G26800, AT1G27090, AT1G32730, AT1G51340, AT1G59725, AT1G63660, AT1G66080, AT1G66090, AT1G67470, AT1G67690, AT1G68390, AT1G71000, AT1G73380,
AT1G74240, AT1G74320, AT1G76530, AT2G01010, AT2G01020, AT2G01021, AT2G01023, AT2G02750, AT2G03565, AT2G04740, AT2G07981, AT2G08986, AT2G17036, AT2G21120, AT2G23090, AT2G23093, AT2G24680, AT2G25330, AT2G27200, AT2G29820, AT2G30615, AT2G34370, AT2G37800, AT2G40310, AT2G43500,
AT3G02500, AT3G05327, AT3G05835, AT3G06545, AT3G07090, AT3G09440, AT3G11770, AT3G13230, AT3G15909, AT3G17350, AT3G18900, AT3G26510, AT3G26890, AT3G41761, AT3G41762, AT3G41768, AT3G41979, AT3G44140, AT3G46390, AT3G47070, AT3G48400, AT3G48900, AT3G49720, AT3G50620, AT3G56590,
AT3G58820, AT3G60180, AT3G63340, AT4G08910, AT4G12220, AT4G12230, AT4G12240, AT4G14272, AT4G14290, AT4G14300, AT4G15420, AT4G17585, AT4G18450, AT4G21110, AT4G25550, AT4G29980, AT4G31620, AT5G02385, AT5G02450, AT5G03460, AT5G04238, AT5G09890, AT5G10340, AT5G11140, AT5G12040,
AT5G18475, AT5G18970, AT5G21070, AT5G23480, AT5G23490, AT5G25280, AT5G35960, AT5G39600, AT5G43660, AT5G46600, AT5G48570, AT5G49555, AT5G52010, AT5G52540, AT5G52901, AT5G55970, AT5G57250, AT5G60680, AT5G65274, BHLH92, CCD1, CDC48, CDC48B, CLPB4, cpHsc70-2,
CPN10, Cpn60beta2, D2HGDH, DDB1B, DIP2, ECT2, ENODL11, EPF2, EPR1, FER2, FER4, ftsh4, GAUT12, GSTF6, GSTF7, HD2C, HSFA2, HSFA7A, HSP101, HSP17.6A, Hsp70-15, HSP70T-2, HSP81-2, HSP90.1, IMS2,
LATE, MAC5A, MAC5B, MAPKKK18, MAPR4, MEE50, NAC2, PCNA1, PCNA2, PDX1.2, PIP1B, PRE5, PRF3, PRORP1, RABB1a, RABG3B, RHL41, RLP24, SK18, SK19, SLAH2, SUS6, SVR3, SYN1, TOPP1,
TTL4, TUA6, UBC2, UCNL, VDAC4, ZAT7
